Dystrophic epidermolysis bullosa
Homo sapiens, Enrichr library Rare Diseases GeneRIF ARCHS4 Predictions

Set type: genes associated with a disease
Resource: https://www.ncbi.nlm.nih.gov/gene/about-generif

Genes (200):
CAV1 FBN1 NOMO2 EHD2 PLOD1 LOX SLC39A7 POFUT1 ECE1 ITGB5 TMEM63B PLXNA1 NOMO1 SYDE1 SLC39A13 PXDN COL17A1 CAPNS1 MOGS ACTN4 SDF4 HEG1 TPM4 CNOT12 FN1
AFAP1 OSMR VEGFC CREB3L1 LOXL2 ITGB1 CLMP ITGA2 LOXL1 CALU LMNA SH3BP4 ADAM15 MRC2 PLOD3 HTRA1 PARVA CYB5R3 PCOLCE ACTN1 COL7A1 SURF4 GNG12 ABCC1 POFUT2
RHOC LASP1 CCN1 SCARF2 TPD52L2 MYH9 TIMP2 SLC4A2 CDC42BPB MICALL1 GIPC1 PTK7 RRBP1 PDGFRB AHNAK2 COL1A1 ADAM9 MARVELD1 DAPK3 CCND1 CRTAP MGAT4B FKBP9 PLXNB2 LRP10
CD151 RHBDF1 TMED9 LTBP1 LAMP1 TAGLN SMTN LRP1 FKBP10 COL16A1 SERINC2 IGFBP6 PXDC1 ITGA3 ABL1 EVC CTNNA1 FNDC3B LTBP2 CD248 LAMB2 LAMC1 HDLBP TGFBI GJB3
KDELR2 SERPINH1 KIRREL1 MMP10 NFE2L1 FSTL3 BMP1 RRAS CAPN2 CLIC4 FBLIM1 CHPF GPC1 LIMA1 CALR FLNB LAMC2 MYO1B THBS1 TINAGL1 COL5A1 TMBIM1 NIBAN2 MYL9 FSTL1
MMP14 NT5E EPHA2 EMILIN1 VASN IRS1 PTPRK NDST1 SPARC PKM COL5A2 FRMD6 FLII TAX1BP3 ADAMTS2 EFEMP2 GANAB GALNT2 PIEZO1 EXT2 SERPINB5 RAB11FIP5 COL12A1 CRIM1 CAVIN1
MMP2 SHC1 SDC1 LAMB1 MXRA8 COL4A2 WDR1 IGFBP4 CD109 MYO1C NID1 RCN3 CHST3 COL6A1 AJUBA CHPF2 FLNA ADGRA2 CALD1 MYOF COL6A3 CKAP4 ZDHHC5 EIF4G1 LRRC59
INF2 RARG CDC42EP1 BCAR1 GAS6 TUBB6 NUCB1 TMEM214 TNFRSF12A PDLIM7 EXT1 LGALS1 SEC61A1 BCL9L ANKRD52 SNX33 SLC16A3 SH3PXD2A ITPR3 P4HB COL6A2 PVR TRAM2 SLC12A4 TSPAN4
